Organism: Mus musculus
Source: miEAA, GO Annotations indirect mature

microRNAs (32):
- mmu-miR-673-3p
- mmu-miR-340-5p
- mmu-miR-3962
- mmu-miR-301b-3p
- mmu-miR-297a-5p
- mmu-miR-344e-3p
- mmu-let-7b-5p
- mmu-miR-181a-5p
- mmu-miR-139-5p
- mmu-miR-706
- mmu-miR-338-3p
- mmu-miR-758-3p
- mmu-miR-3082-5p
- mmu-miR-410-3p
- mmu-miR-15a-5p
- mmu-miR-709
- mmu-miR-5135
- mmu-miR-9-5p
- mmu-miR-721
- mmu-miR-301a-3p
- mmu-miR-130b-3p
- mmu-miR-669n
- mmu-miR-129-5p
- mmu-miR-3075-5p
- mmu-miR-665-3p
- mmu-miR-34b-5p
- mmu-miR-149-5p
- mmu-miR-26a-5p
- mmu-miR-344d-3p
- mmu-miR-130a-3p
- mmu-miR-5101
- mmu-miR-362-5p

microRNA set: phosphatidylinositol-4,5-bisphosphate 5-phosphatase activity (GO:0004439)
